Organism: Mus musculus
Source: miEAA, MNDR mature

microRNAs (2):
- mmu-miR-128-3p
- mmu-miR-134-5p

microRNA set: temporal lobe epilepsy
